Organism: Homo sapiens
Source: DisGeNET, curated associations
Class: Disease or Syndrome

Associated genes (5):
- COL4A3 (collagen type IV alpha 3 chain): score 0.53; CTD, GENOMICS_ENGLAND; 2 papers
- COL4A4 (collagen type IV alpha 4 chain): score 0.53; GENOMICS_ENGLAND, ORPHANET; 5 papers
- COL4A5 (collagen type IV alpha 5 chain): score 0.30; GENOMICS_ENGLAND; 1 papers
- MYH9 (myosin heavy chain 9): score 0.30; CTD; 1 papers
- NPHS2 (NPHS2 stomatin family member, podocin): score 0.30; GENOMICS_ENGLAND; 1 papers

Disease: Alport Syndrome, Autosomal Dominant
UMLS: C1567743
